autophagy
Bos taurus, Gene Ontology annotations

The cellular catabolic process in which cells digest cellular materials, such as organelles and other macromolecular constituents, or non-self materials such as intracellular pathogens. Autophagy serves to provide essential nutrients under conditions of cellular stress; or can remodel intracellular structures during cell differentiation.

Identifier: GO:0006914
Parent terms: is a catabolic process; is a process utilizing autophagic mechanism
Child terms with annotated genes: autophagy of mitochondrion (46); macroautophagy (135); microautophagy (15); autophagy of peroxisome (6); chaperone-mediated autophagy (2); protein targeting to vacuole involved in autophagy (2); crinophagy (1)
Aspect: biological process
Evidence codes: IEA electronic annotation; ISS sequence or structural similarity

Genes annotated directly (4):
- DNM2 (dynamin 2): involved in, ISS
- TRAPPC4 (trafficking protein particle complex subunit 4): involved in, ISS; IEA
- ATG3 (autophagy related 3): involved in, ISS; IEA
- S100A8 (S100 calcium binding protein A8): involved in, ISS; IEA

Genes annotated directly: involved in, IEA (38):
A0AAA9SC54, AMBRA1, ATG101, ATG12, ATG14, ATG2A, ATG2B, ATG4D, ATG7, ATG9A, ATG9B, BCAS3, BECN2, CHMP1B, CHMP3, CHMP4A, CHMP4C, CHMP5, CHMP6, MAP1LC3C, NRBF2, PRKN, RAB1A, RAB24, RB1CC1,
SCARB2, TBC1D5, TECPR1, TRIM17, ULK1, ULK2, ULK3, UVRAG, VMP1, VPS11, VPS51, VTI1A, WDR45

Genes annotated directly: involved in, IEA; ISS (7):
ATG4A, ATG4B, ATG5, BECN1, GBA1, S100A9, VCP

Further genes annotated to more specific terms (114):
- A0A3Q1LWN7
- A0A3Q1MFG6
- A0A3Q1MMZ5
- A0AAF6Z7L1
- ACBD5 (acyl-CoA binding domain containing 5)
- AFG2B (AFG2 AAA ATPase homolog B)
- AP4M1 (adaptor related protein complex 4 subunit mu 1)
- ARFIP2 (ADP ribosylation factor interacting protein 2)
- ARL8B (ADP ribosylation factor like GTPase 8B)
- ATG13 (autophagy related 13)
- ATG16L1 (autophagy related 16 like 1)
- ATG16L2 (autophagy related 16 like 2)
- ATP13A2 (ATPase cation transporting 13A2)
- ATP6V0A1 (ATPase H+ transporting V0 subunit a1)
- ATP6V0A2 (ATPase H+ transporting V0 subunit a2)
- ATP6V0A4 (ATPase H+ transporting V0 subunit a4)
- BNIP3 (BCL2 interacting protein 3)
- CALCOCO2 (calcium binding and coiled-coil domain 2)
- CISD2 (CDGSH iron sulfur domain 2)
- CLEC16A (C-type lectin domain containing 16A)
- CLN3 (CLN3 lysosomal/endosomal transmembrane protein, battenin)
- DDRGK1 (DDRGK domain containing 1)
- DNAJC16 (DnaJ heat shock protein family (Hsp40) member C16)
- EI24 (EI24 autophagy associated transmembrane protein)
- EIF2S1 (eukaryotic translation initiation factor 2 subunit alpha)
- ELAPOR1 (endosome-lysosome associated apoptosis and autophagy regulator 1)
- EMC6 (ER membrane protein complex subunit 6)
- EPG5 (ectopic P-granules 5 autophagy tethering factor)
- FBXL4 (F-box and leucine rich repeat protein 4)
- FBXO7 (F-box protein 7)
- FUNDC1 (FUN14 domain containing 1)
- FUNDC2 (FUN14 domain containing 2)
- GAA (alpha glucosidase)
- GABARAP (GABA type A receptor-associated protein)
- GABARAPL1 (GABA type A receptor associated protein like 1)
- GABARAPL2 (GABA type A receptor associated protein like 2)
- HDAC10 (histone deacetylase 10)
- HDAC6 (histone deacetylase 6)
- HSPA8 (heat shock protein family A (Hsp70) member 8)
- IFI47 (interferon gamma inducible protein 47)
- IRGQ (immunity related GTPase Q)
- LAMP2 (lysosomal associated membrane protein 2)
- LGALS8 (galectin 8)
- LOC107132671 (FUN14 domain-containing protein 1-like)
- MAP1LC3A (microtubule associated protein 1 light chain 3 alpha)
- MAP1LC3B (microtubule associated protein 1 light chain 3 beta)
- NBR1 (NBR1 autophagy cargo receptor)
- NIPSNAP1 (nipsnap homolog 1)
- NIPSNAP2 (nipsnap homolog 2)
- NIPSNAP3A (nipsnap homolog 3A)
- OGT (O-linked N-acetylglucosamine (GlcNAc) transferase)
- PDZD8 (PDZ domain containing 8)
- PEX5 (peroxisomal biogenesis factor 5)
- PHB2 (prohibitin 2)
- PIK3C3 (phosphatidylinositol 3-kinase catalytic subunit type 3)
- PIK3R4 (phosphoinositide-3-kinase regulatory subunit 4)
- PIP4K2A (phosphatidylinositol-5-phosphate 4-kinase type 2 alpha)
- PIP4K2B (phosphatidylinositol-5-phosphate 4-kinase type 2 beta)
- PJVK (pejvakin)
- RAB19 (RAB19, member RAS oncogene family)
- RAB1B (RAB1B, member RAS oncogene family)
- RAB23 (RAB23, member RAS oncogene family)
- RAB2A (RAB2A, member RAS oncogene family)
- RAB33A (RAB33A, member RAS oncogene family)
- RAB39A (RAB39A, member RAS oncogene family)
- RAB7A (RAB7A, member RAS oncogene family)
- RETREG1 (reticulophagy regulator 1)
- RETREG2 (reticulophagy regulator family member 2)
- RETREG3 (reticulophagy regulator family member 3)
- RIMOC1 (RAB7A interacting MON1-CCZ1 complex subunit 1)
- RUBCNL (rubicon like autophagy enhancer)
- RUFY4 (RUN and FYVE domain containing 4)
- SNAP29 (synaptosome associated protein 29)
- SNF8 (SNF8 subunit of ESCRT-II)
- SNX14 (sorting nexin 14)
- SNX30 (sorting nexin family member 30)
- SPART (spartin)
- SPATA18 (spermatogenesis associated 18)
- STAM (signal transducing adaptor molecule)
- STAM2 (signal transducing adaptor molecule 2)
- STBD1 (starch binding domain 1)
- STING1 (stimulator of interferon response cGAMP interactor 1)
- STX17 (syntaxin 17)
- TIMM23 (translocase of inner mitochondrial membrane 23)
- TMEM74 (transmembrane protein 74)
- TP53INP1 (tumor protein p53 inducible nuclear protein 1)
- TP53INP2 (tumor protein p53 inducible nuclear protein 2)
- TRAF6 (TNF receptor associated factor 6)
- TRIM32 (tripartite motif containing 32)
- UBA5 (ubiquitin like modifier activating enzyme 5)
- UBAC2 (UBA domain containing 2)
- UBQLN1 (ubiquilin 1)
- UBQLN2 (ubiquilin 2)
- UBXN6 (UBX domain protein 6)
- UFC1 (ubiquitin-fold modifier conjugating enzyme 1)
- UFL1 (UFM1 specific ligase 1)
- UFM1 (ubiquitin fold modifier 1)
- VAMP7 (vesicle associated membrane protein 7)
- VAMP8 (vesicle associated membrane protein 8)
- VPS16 (VPS16 core subunit of CORVET and HOPS complexes)
- VPS25 (vacuolar protein sorting 25 homolog)
- VPS33A (VPS33A core subunit of CORVET and HOPS complexes)
- VPS37B (VPS37B subunit of ESCRT-I)
- VPS37C (VPS37C subunit of ESCRT-I)
- VPS41 (VPS41 subunit of HOPS complex)
- VPS4A (vacuolar protein sorting 4 homolog A)
- VPS4B (vacuolar protein sorting 4 homolog B)
- VTI1B (vesicle transport through interaction with t-SNAREs 1B)
- WDFY3 (WD repeat and FYVE domain containing 3)
- WDR45B (WD repeat domain 45B)
- WDR81 (WD repeat domain 81)
- WIPI2 (WD repeat domain, phosphoinositide interacting 2)
- YKT6 (YKT6 v-SNARE homolog)
- YOD1 (YOD1 deubiquitinase)
